Organism: Homo sapiens
Source: Probes & Drugs

Targets (5):
- SSTR1 (somatostatin receptor 1): biochemical pActivity 9.26
- SSTR2 (somatostatin receptor 2): biochemical pActivity 9.92
- SSTR3 (somatostatin receptor 3): biochemical pActivity 9.52
- SSTR4 (somatostatin receptor 4): biochemical pActivity 9.01
- SSTR5 (somatostatin receptor 5): biochemical pActivity 9.42

Compound: SRIF-28
